Phenotype: fast muscle myoblast
Organism: Danio rerio
Source: ZFIN single-gene phenotypes, by affected structure or process
Aspect: zebrafish anatomy
A skeletal muscle myoblast that differentiates into fast muscle fibers.
Identifier: ZFA:0009369
Synonyms: fast muscle myoblasts
Parent terms: is a skeletal muscle myoblast

Genes whose perturbation gives this phenotype (9):
- jam2a (junctional adhesion molecule 2a): (actin-based cell projection decreased life span) jam2a<hu3319/hu3319> ZDB-PUB-220622-9; (has fewer parts of type fast muscle myoblast actin-based cell projection) jam2a<hu3319/hu3319> ZDB-PUB-220622-9; (actin-based cell projection decreased size) jam2a<hu3319/hu3319> ZDB-PUB-220622-9
- jam3b (junctional adhesion molecule 3b): (has fewer parts of type fast muscle myoblast actin-based cell projection) jam3b<sa37/sa37> ZDB-PUB-220622-9; (actin-based cell projection decreased life span) jam3b<sa37/sa37> ZDB-PUB-220622-9; (actin-based cell projection decreased size) jam3b<sa37/sa37> ZDB-PUB-220622-9
- kirrel2 (kirre like nephrin family adhesion molecule 2): (mononucleate) WT + MO1-kirrel3l ZDB-PUB-070614-14; (unfused from fast muscle myoblast) WT + MO1-kirrel3l ZDB-PUB-070614-14
- lamb1a (laminin subunit beta 1a): (decreased length) lamb1a<unspecified/unspecified> ZDB-PUB-081008-13
- lamc1 (laminin subunit gamma 1): (decreased length) WT + MO3-lamc1 ZDB-PUB-081008-13
- mymk (myomaker, myoblast fusion factor): (mononucleate) mymk<mb14/mb14> ZDB-PUB-180718-10; (nucleate quality) mymk<mb14/mb14> ZDB-PUB-180718-10; (nucleate quality) mymk<cl201/cl201> (AB) ZDB-PUB-170707-4; 7 more
- mymx (myomixer): (actin-based cell projection increased life span) mymx<sw101/sw101>; sw105Tg ZDB-PUB-220622-9; (actin-based cell projection increased size) mymx<sw101/sw101>; sw105Tg ZDB-PUB-220622-9; (has extra parts of type fast muscle myoblast actin-based cell projection) mymx<sw101/sw101>; sw105Tg ZDB-PUB-220622-9
- plekho1b (pleckstrin homology domain containing O1b): (irregular spatial pattern) WT + MO1-plekho1b ZDB-PUB-120507-4; (morphology) WT + MO1-plekho1b ZDB-PUB-120507-4; (unfused from fast muscle myoblast) WT + MO1-plekho1b ZDB-PUB-120507-4
- rac1a (Rac family small GTPase 1a): (binucleate) WT + MO1-rac1a ZDB-PUB-070614-14; (unfused from fast muscle myoblast) WT + MO1-rac1a ZDB-PUB-070614-14
